Organism: Homo sapiens
Source: Harmonizome
curated annotations of genes with biological processes

## regulation of t-circle formation
Genes: ERCC1, RTEL1, SLX1A, SLX4, TERF2, XRCC5

## COPI-coated vesicle budding
The evagination of a Golgi membrane, resulting in formation of a COPI-coated vesicle. (Gene Ontology, GO_0035964)
Genes: ARFGAP2, ARFGAP3, GBF1, TMED10, TMED2, TMED9

## cadmium ion transport
The directed movement of cadmium (Cd) ions into, out of or within a cell, or between cells, by means of some agent such as a transporter or pore. (Gene Ontology, GO_0015691)
Genes: SLC11A1, SLC11A2, SLC30A1, SLC39A2, SLC39A8

## DNA replication-dependent chromatin assembly
The formation of nucleosomes on newly replicated DNA, coupled to strand elongation. (Gene Ontology, GO_0006335)
Genes: ASF1A, ASF1B, CHAF1A, CHAF1B, NASP, RBBP4

## behavioral fear response
An acute behavioral change resulting from a perceived external threat. (Gene Ontology, GO_0001662)
Genes: ATP1A2, DRD4, GRM7, HTR1A, HTR2C, MAPK8IP2

## pyrimidine nucleobase transport
The directed movement of pyrimidine nucleobases, one of the two classes of nitrogen-containing ring compounds found in DNA and RNA, into, out of or within a cell, or between cells, by means of some agent such as a transporter or pore. (Gene Ontology, GO_0015855)
Genes: AQP9, SLC28A1, SLC29A1, SLC29A2, SLC29A3

## inosine transport
Genes: SLC28A2, SLC29A1, SLC29A2, SLC29A3

## nucleotide-excision repair, DNA gap filling
Repair of the gap in the DNA helix by DNA polymerase and DNA ligase after the portion of the strand containing the lesion has been removed by pyrimidine-dimer repair enzymes. (Gene Ontology, GO_0006297)
Genes: LIG4, POLB, POLD1, POLD3, POLE, TENT4A

## cadmium ion transmembrane transport
A process in which a cadmium ion is transported from one side of a membrane to the other by means of some agent such as a transporter or pore. (Gene Ontology, GO_0070574)
Genes: SLC11A1, SLC11A2, SLC30A1, SLC39A2, SLC39A8

## monoterpenoid metabolic process
The chemical reactions and pathways involving monoterpenoid compounds, terpenoids having a C10 skeleton. (Gene Ontology, GO_0016098)
Genes: CYP1A2, CYP2C19, CYP2C9, CYP2D7, CYP2E1, CYP3A4

## cellular response to lithium ion
Any process that results in a change in state or activity of a cell (in terms of movement, secretion, enzyme production, gene expression, etc.) as a result of a lithium (Li+) ion stimulus. (Gene Ontology, GO_0071285)
Genes: ADCY7, CDH1, CDKN1B, SLC13A2, SLC13A5

## positive regulation of necroptotic process
Any process that increases the rate, frequency or extent of a necroptotic process, a necrotic cell death process that results from the activation of endogenous cellular processes, such as signaling involving death domain receptors or Toll-like receptors. (Gene Ontology, GO_0060545)
Genes: AIFM1, CASP6, IGF2BP1, PARP1, RIPK1, RIPK3

## uridine transport
The directed movement of uridine, uracil riboside, into, out of or within a cell, or between cells, by means of some agent such as a transporter or pore. (Gene Ontology, GO_0015862)
Genes: SLC28A1, SLC28A2, SLC28A3, SLC29A1, SLC29A2, SLC29A3

## vitamin D3 metabolic process
The chemical reactions and pathways involving vitamin D3, (3S,5Z,7E)-9,10-secocholesta-5,7,10(19)-trien-3-ol. (Gene Ontology, GO_0070640)
Genes: CYP27A1, CYP27B1, CYP2R1, UGT1A4, UGT1A6

## L-aspartate transmembrane transport
The directed movement of L-aspartate, the L-enantiomer of the anion of (2R)-2-aminobutanedioic acid, into, out of or within a cell, or between cells, by means of some agent such as a transporter or pore. (Gene Ontology, GO_0070778)
Genes: SLC1A1, SLC1A2, SLC1A3, SLC1A4, SLC1A5, SLC1A6

## thiamine transmembrane transport
The directed movement of thiamine across a membrane into, out of or within a cell, or between cells, by means of some agent such as a transporter or pore. Thiamine is vitamin B1, a water soluble vitamin present in fresh vegetables and meats, especially liver. (Gene Ontology, GO_0071934)
Genes: SLC19A2, SLC19A3, SLC22A1, SLC22A2, SLC25A19, SLC44A4

## gamma-aminobutyric acid import
The directed movement of gamma-aminobutyric acid (GABA, 4-aminobutyrate) into a cell or organelle. (Gene Ontology, GO_0051939)
Genes: SLC32A1, SLC6A1, SLC6A13, SLC6A6, NHERF1

## L-alanine import across plasma membrane
Genes: SLC1A4, SLC38A4, SLC3A2, SLC7A8

## methionine biosynthetic process
The chemical reactions and pathways resulting in the formation of methionine (2-amino-4-(methylthio)butanoic acid), a sulfur-containing, essential amino acid found in peptide linkage in proteins. (Gene Ontology, GO_0009086)
Genes: MTHFD1, MTHFR, MTR, MTRR

## valine transport
Genes: SLC3A2, SLC43A1, SLC7A5, SLC7A8

## regulation of excitatory synapse assembly
Genes: ABI3, LRFN4, LRRC4B, SEMA4A, VSTM5, WNT7A

## L-aspartate import across plasma membrane
Genes: SLC1A1, SLC1A2, SLC1A3, SLC1A4, SLC1A5, SLC1A6

## aminophospholipid transport
The directed movement of aminophospholipids into, out of or within a cell, or between cells, by means of some agent such as a transporter or pore. Aminophospholipids contain phosphoric acid as a mono- or diester and an amino (NH2) group. (Gene Ontology, GO_0015917)
Genes: ATP11B, ATP8A1, ATP8A2, CDC50A, CDC50B, SCARB2

## 5S class rRNA transcription by RNA polymerase III
The synthesis of 5S ribosomal RNA (rRNA), or an equivalent rRNA, from a DNA template by RNA polymerase III (Pol III), originating at a type 1 RNA polymerase III promoter. (Gene Ontology, GO_0042791)
Genes: GTF3C1, GTF3C2, GTF3C3, GTF3C4, GTF3C5, GTF3C6

## mitochondrial ATP transmembrane transport
Genes: SLC25A23, SLC25A24, SLC25A4, SLC25A41, SLC25A5

## amino acid neurotransmitter reuptake
The uptake of amino acid neurotransmitters by neurons or glial cells. This process leads to inactivation and recycling of neurotransmitters. (Gene Ontology, GO_0051933)
Genes: SLC6A1, SLC6A11, SLC6A12, SLC6A13

## galactosylceramide biosynthetic process
The chemical reactions and pathways resulting in the formation of galactosylceramides, any compound formed by the replacement of the glycosidic hydroxyl group of a cyclic form of galactose by a ceramide group. (Gene Ontology, GO_0006682)
Genes: B3GALT1, B3GALT2, B4GALT3, FA2H, GAL3ST1, UGT8

## positive regulation of fever generation
Any process that activates or increases the frequency, rate, or extent of fever generation. (Gene Ontology, GO_0031622)
Genes: IL1B, PTGER3, PTGS2, TNF, TNFRSF11A, TNFSF11

## coumarin metabolic process
The chemical reactions and pathways involving coumarins, compounds derived from the phenylacrylic skeleton of cinnamic acids. (Gene Ontology, GO_0009804)
Genes: CYP2A13, CYP2A6, CYP2A7, CYP2D7, UGT1A7, UGT1A8

## magnesium ion homeostasis
Any process involved in the maintenance of an internal steady state of magnesium ions within an organism or cell. (Gene Ontology, GO_0010960)
Genes: ANK3, CNNM2, CNNM4, KCNA1, SLC41A1


Collection: GO Biological Process Annotations 2023
